# Voice Fatigue

Organism: Homo sapiens
Source: DisGeNET, all sources
Class: Finding

Score 0.1 to 0.3 (20):
- ADH1C (alcohol dehydrogenase 1C (class I), gamma polypeptide)
- DCTN1 (dynactin subunit 1)
- GBA1 (glucosylceramidase beta 1)
- GLUD2 (glutamate dehydrogenase 2)
- HSPG2 (heparan sulfate proteoglycan 2)
- MAPT (microtubule associated protein tau)
- TRIM37 (tripartite motif containing 37)
- NR4A2 (nuclear receptor subfamily 4 group A member 2)
- PODXL (podocalyxin like)
- POLG (DNA polymerase gamma, catalytic subunit)
- ATXN2 (ataxin 2)
- ATXN8OS (ATXN8 opposite strand lncRNA)
- TBP (TATA-box binding protein)
- TK2 (thymidine kinase 2)
- SYNJ1 (synaptojanin 1)
- SNCAIP (synuclein alpha interacting protein)
- MATR3 (matrin 3)
- DNAJC6 (DnaJ heat shock protein family (Hsp40) member C6)
- ATP6AP2 (ATPase H+ transporting accessory protein 2)
- SLC52A3 (solute carrier family 52 member 3)

UMLS: C0241700
